Phenotype: abnormal urine organic anion level
Species: Mus musculus
Database: Mouse Genome Informatics, Mammalian Phenotype annotations of single-gene genotypes
Description: any change in the amount of organic anions in the urine
Identifier: MP:0006272
Synonyms: abnormal kidney organic anion excretion; abnormal renal organic anion excretion; abnormal renal organic anion secretion
Parent terms: is a abnormal ion homeostasis; is a abnormal urine homeostasis
Child terms with annotated genes: abnormal urine bicarbonate level (3); hyperoxaluria (2); abnormal urine citrate level (1)

Genes whose perturbation gives this phenotype (5):
- Prodh2 (proline dehydrogenase (oxidase) 2): Prodh2<em1Jkni>/Prodh2<em1Jkni> PMID:31821850
- Abcc4 (ATP-binding cassette, sub-family C member 4): Abcc4<tm1Jsch>/Abcc4<tm1Jsch> PMID:15314169
- Umod (uromodulin): Umod<tm1Xrw>/Umod<tm1Xrw> PMID:20591941
- Slc22a8 (solute carrier family 22 (organic anion transporter), member 8): Slc22a8<tm1Ngm>/Slc22a8<tm1Ngm> PMID:12011098
- Slc22a6 (solute carrier family 22 (organic anion transporter), member 6): Slc22a6<tm1Dgen>/Slc22a6<tm1Dgen> PMID:16354673

Further genes annotated to more specific terms (5):
- Nos1 (nitric oxide synthase 1, neuronal)
- Scnn1g (sodium channel, nonvoltage-gated 1 gamma)
- Slc4a5 (solute carrier family 4, sodium bicarbonate cotransporter, member 5)
- Agxt (alanine-glyoxylate aminotransferase)
- Grhpr (glyoxylate reductase/hydroxypyruvate reductase)
